acanthosis nigricans
Rattus norvegicus, Rat Genome Database disease ontology annotations

A pigmentation disease characterized by velvety, darkening of the skin usually in intertriginous areas.

Identifier: DOID:3138
Synonyms: Acanthosis Nigrican; keratosis nigricans
Parent terms: is a pigmentation disease; is a Melanosis
Child terms with annotated genes: Beare-Stevenson cutis gyrata syndrome (1); Crouzon syndrome-acanthosis nigricans syndrome (1); Insulin-Resistant Diabetes Mellitus, with Acanthosis Nigricans (2)
Evidence codes: ISO sequence orthology

Genes annotated directly (21):
- Gnas (GNAS complex locus): ISO from ClinVar PMID:25741868
- Cav1 (caveolin 1): ISO from ClinVar PMID:25741868
- Slc29a3 (solute carrier family 29 member 3): ISO from ClinVar PMID:25741868
- Gnb1 (G protein subunit beta 1): ISO from ClinVar PMID:28087732
- Gata4 (GATA binding protein 4): ISO from ClinVar PMID:28492532
- Alms1 (ALMS1, centrosome and basal body associated protein): ISO from ClinVar PMID:17594715
- Mkks (MKKS centrosomal shuttling protein): ISO from ClinVar PMID:25741868
- Prmt7 (protein arginine methyltransferase 7): ISO from ClinVar PMID:25741868
- Wdr19 (WD repeat domain 19): ISO from ClinVar PMID:23683095
- Tbc1d4 (TBC1 domain family, member 4): ISO PMID:19470471
- Fgfr3 (fibroblast growth factor receptor 3): ISO PMID:10377013; ISO PMID:18583390
- Fat4 (FAT atypical cadherin 4): ISO from ClinVar PMID:28492532
- Dscam (DS cell adhesion molecule): ISO from ClinVar PMID:28191889
- Itpr1 (inositol 1,4,5-trisphosphate receptor, type 1): ISO from ClinVar PMID:27108797
- Ahr (aryl hydrocarbon receptor): ISO from CTD PMID:27869817
- Slc2a3 (solute carrier family 2 member 3): ISO PMID:11436180
- Ambn (ameloblastin): ISO from ClinVar PMID:25741868
- Hnf4a (hepatocyte nuclear factor 4, alpha): ISO from ClinVar PMID:24097065
- Wrn (WRN RecQ like helicase): ISO from ClinVar PMID:16673358
- Ddx3x (DEAD-box helicase 3, X-linked): ISO from ClinVar PMID:33504798
- Pdx1 (pancreatic and duodenal homeobox 1): ISO from ClinVar PMID:25741868

Genes annotated directly: ISO from ClinVar (4):
- Arid1b (AT-rich interaction domain 1B)
- Deaf1 (DEAF1 transcription factor)
- Trio (trio Rho guanine nucleotide exchange factor)
- Trip12 (thyroid hormone receptor interactor 12)

Further genes annotated to more specific terms (3):
Fgfr2 Insr Lmna
